Organism: Homo sapiens
Source: Harmonizome dataset GO Biological Process Annotations
Set type: biological process
Association: gene-biological process associations from curated gene annotations
Measurement: association by literature curation

Genes (7):
- DDX17 (DEAD-box helicase 17)
- DDX5 (DEAD-box helicase 5)
- FOXA1 (forkhead box A1)
- KMT2D (lysine methyltransferase 2D)
- MED1 (mediator complex subunit 1)
- PAK1 (p21 (RAC1) activated kinase 1)
- SKP2 (S-phase kinase associated protein 2)

Gene list: positive regulation of intracellular estrogen receptor signaling pathway
Any process that activates or increases the frequency, rate or extent of the activity of an intracellular estrogen receptor signaling pathway. (Gene Ontology, GO_0033148)
Link: http://amigo.geneontology.org/amigo/term/GO:0033148
